histone H3R2 methyltransferase activity
Danio rerio, Gene Ontology annotations

Catalysis of the reaction: S-adenosyl-L-methionine + (histone H3)-arginine (position 2) = S-adenosyl-L-homocysteine + (histone H3)-N-methyl-arginine (position 2). This reaction is the addition of a methyl group to the arginine residue at position 2 of histone H3.

Identifier: GO:0070611
Synonyms: histone H3R2 arginine methyltransferase activity; histone methylase activity (H3-R2 specific); histone methyltransferase activity (H3-R2 specific); histone-arginine N-methyltransferase activity (H3-R2 specific); histone-H3R2 methyltransferase activity
Parent terms: is a protein-arginine N-methyltransferase activity; is a histone H3 methyltransferase activity
Aspect: molecular function
Evidence codes: IBA biological aspect of ancestor; IEA electronic annotation; IMP mutant phenotype; ISS sequence or structural similarity

Genes annotated directly (2):
- carm1 (coactivator associated arginine methyltransferase 1): enables, ISS; IBA
- prmt6 (protein arginine methyltransferase 6): enables, IMP PMID:26487724; ISS; IEA
